# GO0045084 positive regulation of interleukin 12 biosynthetic process

Organism: Mus musculus
Source: miEAA, miRWalk GO mature

microRNAs (7):
- mmu-miR-324-3p
- mmu-miR-9-5p
- mmu-miR-146a-5p
- mmu-let-7e-5p
- mmu-miR-124-3p
- mmu-let-7e
- mmu-miR-425-5p
